negative regulation of protein oligomerization
Macaca mulatta, Gene Ontology annotations

Any process that stops, prevents, or reduces the frequency, rate or extent of protein oligomerization.

Identifier: GO:0032460
Synonyms: down regulation of protein oligomerization; down-regulation of protein oligomerization; downregulation of protein oligomerization
Parent terms: is a negative regulation of protein-containing complex assembly; is a regulation of protein oligomerization
Regulates: negatively regulates protein complex oligomerization
Child terms with annotated genes: negative regulation of protein homooligomerization (1)
Aspect: biological process
Evidence codes: IEA electronic annotation

Genes annotated directly (1):
- EP300 (E1A binding protein p300): involved in, IEA

Further genes annotated to more specific terms (1):
JMJD6
